# hsa-miR-181a-5p (part 3 of 3)

Organism: Homo sapiens
Source: DIANA-TarBase v9

Targets supported by HITS-CLIP, PAR-CLIP, continued:
SAE1, SAMD1, SAMD4A, SAMD8, SAMD9, SAMTOR, SARS1, SBNO1, SCAF11, SCAMP3, SCARB2, SCML1, SCRN1, SEC11A, SEC14L2, SEC16A, SEC23B, SEC24C, SELENOK, SELENON, SELENOT, SEMA4C, SEMA6D, SEMA7A, SENP1,
SENP2, SEPTIN2, SERINC1, SERPINE1, SESN1, SESN3, SETD1A, SETD1B, SETD2, SETD5, SETX, SF1, SF3A1, SF3A2, SF3B1, SF3B4, SFT2D2, SFXN1, SGPL1, SH3BP4, SH3GLB1, SHOC2, SHPRH, SHROOM3, SIAH1,
SIN3A, SIN3B, SIX2, SLC16A6, SLC16A7, SLC19A2, SLC20A1, SLC22A23, SLC23A2, SLC25A24, SLC25A25, SLC25A36, SLC25A37, SLC25A38, SLC25A4, SLC2A3, SLC30A1, SLC30A7, SLC35A4, SLC35A5, SLC35H1, SLC37A3, SLC39A6, SLC3A2, SLC43A2,
SLC44A1, SLC46A1, SLC52A2, SLC66A2, SLC7A5, SLC7A6, SLC9A1, SLC9A6, SLCO3A1, SLF2, SLITRK1, SLK, SMAD2, SMAD5, SMARCA4, SMARCAD1, SMC1A, SMC3, SMC4, SMCR8, SMIM15, SMIM7, SMNDC1, SMS, SMYD3,
SND1, SNIP1, SNRNP200, SNRNP40, SNRNP48, SNRPC, SNRPD1, SNRPG, SNTB2, SNU13, SNX25, SOBP, SOCS3, SOCS4, SOCS7, SOD1, SON, SORBS2, SORBS3, SP1, SPATA13, SPATA7, SPATS2L, SPCS3, SPRED1,
SPRY2, SPRY4, SPRYD7, SPTAN1, SPTLC1, SPTY2D1, SRCAP, SREBF2, SREK1IP1, SRF, SRI, SRPRA, SRSF10, SRSF11, SRSF7, SSBP2, SSRP1, ST8SIA4, STARD4, STAT1, STAU1, STBD1, STC2, STIM2, STIP1,
STK10, STK35, STT3A, STX3, SUCO, SUGP2, SUGT1, SULF2, SV2A, SWAP70, SYNCRIP, SYNE1, SYNRG, TACC1, TADA1, TADA2B, TAF15, TAF5L, TANC1, TAOK1, TARDBP, TASOR2, TAX1BP1, TBL1XR1, TBPL1,
TCERG1, TCF4, TCF7L2, TENT2, TENT4A, TENT4B, TENT5C, TET1, TET3, TFAM, TFDP1, TFRC, TGFBR1, TGFBR2, TGFBRAP1, THOC1, THOC2, THUMPD1, TIMM21, TLE3, TLN1, TM9SF3, TM9SF4, TMCC1, TMED10,
TMED2, TMED4, TMED7-TICAM2, TMEFF2, TMEM106B, TMEM115, TMEM126A, TMEM127, TMEM170A, TMEM18, TMEM214, TMEM259, TMEM33, TMEM50B, TMEM64, TMF1, TNFRSF10B, TNFRSF11B, TNIP1, TNKS, TNPO1, TNPO2, TNRC6C, TOB2, TOM1L2,
TOMM20, TOMM5, TOMM70, TOP2A, TOPORS, TP53INP2, TPM3, TPM4, TPX2, TRAK1, TRAK2, TRAM2, TRAP1, TRAPPC3, TRIM21, TRIM24, TRIP11, TRMT10C, TRRAP, TRUB1, TSLIG2, TSLIG3A, TSLIG3B, TSPAN14, TSPYL4,
TSR1, TTC3, TTI1, TTPAL, TUBA1A, TUBB, TUFM, TXLNA, TXNDC12, TXNDC15, TXNIP, TXNL1, TXNRD1, U2AF1L4, UBA1, UBA2, UBAC2, UBAP1, UBE2B, UBE2I, UBE2K, UBE2O, UBE2Q1, UBE2R2, UBE2T,
UBE2V2, UBE2W, UBE3A, UBE3C, UBP1, UBR1, UBR3, UBR7, UBTF, UCK1, UCK2, UGP2, ULK1, UNKL, UQCRC2, URB2, URM1, USP33, USP37, USP47, USP6NL, USP9X, USP9Y, USPL1, UTP15,
VAC14, VAPA, VAPB, VARS1, VBP1, VCPIP1, VEZT, VGLL4, VKORC1L1, VMA21, VPS13C, VPS36, VPS50, VRK3, VTA1, WAPL, WASF1, WASF2, WBP11, WBP2, WDCP, WDFY2, WDR20, WDR33, WDR37,
WDR41, WDR43, WDR59, WDR83OS, WEE1, WNK1, WRAP53, WSB1, WWP1, XPO1, XPO4, XPO6, XPOT, XRCC5, XRN1, XYLT1, YARS1, YIPF5, YOD1, YRDC, YTHDC1, YTHDF3, YWHAB, YWHAG, YWHAQ,
YWHAZ, ZBTB10, ZBTB17, ZBTB2, ZBTB20, ZBTB41, ZBTB43, ZBTB44, ZBTB7A, ZC2HC1A, ZC3H14, ZC3H18, ZCCHC14, ZCCHC3, ZCCHC8, ZDHHC12, ZDHHC18, ZDHHC7, ZER1, ZFAND5, ZFAND6, ZFYVE26, ZKSCAN1, ZKSCAN3, ZMIZ1,
ZNF10, ZNF106, ZNF107, ZNF121, ZNF134, ZNF140, ZNF142, ZNF148, ZNF16, ZNF182, ZNF184, ZNF2, ZNF22, ZNF24, ZNF253, ZNF257, ZNF26, ZNF266, ZNF281, ZNF283, ZNF286A, ZNF292, ZNF317, ZNF331, ZNF367,
ZNF383, ZNF385A, ZNF41, ZNF410, ZNF419, ZNF43, ZNF430, ZNF431, ZNF460, ZNF468, ZNF480, ZNF484, ZNF486, ZNF518B, ZNF530, ZNF540, ZNF543, ZNF546, ZNF557, ZNF563, ZNF564, ZNF565, ZNF568, ZNF569, ZNF585B,
ZNF587, ZNF587B, ZNF592, ZNF609, ZNF615, ZNF638, ZNF639, ZNF655, ZNF66, ZNF664, ZNF669, ZNF680, ZNF681, ZNF704, ZNF709, ZNF714, ZNF721, ZNF724, ZNF728, ZNF732, ZNF749, ZNF763, ZNF77, ZNF770, ZNF778,
ZNF780B, ZNF791, ZNF792, ZNF800, ZNF805, ZNF85, ZNF891, ZNF92, ZNRF2, ZPR1, ZUP1, ZYG11B, ZZZ3

Targets supported by HITS-CLIP, PAR-CLIP, qCLASH (139):
- ABL1 (ABL proto-oncogene 1, non-receptor tyrosine kinase)
- ACBD3 (acyl-CoA binding domain containing 3)
- ADAMTS3 (ADAM metallopeptidase with thrombospondin type 1 motif 3)
- AKAP12 (A-kinase anchoring protein 12)
- ALG3 (ALG3 alpha-1,3- mannosyltransferase)
- ANKHD1-EIF4EBP3 (ANKHD1-EIF4EBP3 readthrough)
- ANKRD52 (ankyrin repeat domain 52)
- ARHGAP32 (Rho GTPase activating protein 32)
- ARPC3 (actin related protein 2/3 complex subunit 3)
- ARSB (arylsulfatase B)
- ASXL1 (ASXL transcriptional regulator 1)
- ATMIN (ATM interactor)
- ATP5F1B (ATP synthase F1 subunit beta)
- BAG4 (BAG cochaperone 4)
- C2CD2 (C2 calcium dependent domain containing 2)
- CARM1 (coactivator associated arginine methyltransferase 1)
- CBX4 (chromobox 4)
- CD44 (CD44 molecule (IN blood group))
- CLTC (clathrin heavy chain)
- COLGALT1 (collagen beta(1-O)galactosyltransferase 1)
- CRIM1 (cysteine rich transmembrane BMP regulator 1)
- CTDP1 (CTD phosphatase 1)
- DDX3Y (DEAD-box helicase 3 Y-linked)
- DST (dystonin)
- DUSP5 (dual specificity phosphatase 5)
- EIF1AX (eukaryotic translation initiation factor 1A X-linked)
- EIF3A (eukaryotic translation initiation factor 3 subunit A)
- EIF3B (eukaryotic translation initiation factor 3 subunit B)
- EIF4A3 (eukaryotic translation initiation factor 4A3)
- EIF4E2 (eukaryotic translation initiation factor 4E family member 2)
- EPRS1 (glutamyl-prolyl-tRNA synthetase 1)
- EREG (epiregulin)
- F3 (coagulation factor III, tissue factor)
- FAM171A1 (family with sequence similarity 171 member A1)
- FEM1B (fem-1 homolog B)
- FH (fumarate hydratase)
- FLNA (filamin A)
- FLNC (filamin C)
- GARS1 (glycyl-tRNA synthetase 1)
- GIGYF1 (GRB10 interacting GYF protein 1)
- GLS (glutaminase)
- GOT2 (glutamic-oxaloacetic transaminase 2)
- GPAT3 (glycerol-3-phosphate acyltransferase 3)
- GPI (glucose-6-phosphate isomerase)
- GPR107 (G protein-coupled receptor 107)
- GRK2 (G protein-coupled receptor kinase 2)
- GUCD1 (guanylyl cyclase domain containing 1)
- H4C3 (H4 clustered histone 3)
- H4C5 (H4 clustered histone 5)
- H4C8 (H4 clustered histone 8)
- HAPSTR1 (HUWE1 associated protein modifying stress responses)
- HCN2 (hyperpolarization activated cyclic nucleotide gated potassium and sodium channel 2)
- HINT3 (histidine triad nucleotide binding protein 3)
- HMGA2 (high mobility group AT-hook 2)
- HSP90AB1 (heat shock protein 90 alpha family class B member 1)
- IGF2BP2 (insulin like growth factor 2 mRNA binding protein 2)
- IREB2 (iron responsive element binding protein 2)
- IRS2 (insulin receptor substrate 2)
- KDM3B (lysine demethylase 3B)
- KHSRP (KH-type splicing regulatory protein)
- KLF6 (KLF transcription factor 6)
- KPNB1 (karyopherin subunit beta 1)
- LAMC1 (laminin subunit gamma 1)
- MACF1 (microtubule actin crosslinking factor 1)
- MAP3K3 (mitogen-activated protein kinase kinase kinase 3)
- MEAF6 (MYST/Esa1 associated factor 6)
- MED12 (mediator complex subunit 12)
- MED13L (mediator complex subunit 13L)
- MINDY2 (MINDY lysine 48 deubiquitinase 2)
- MINK1 (misshapen like kinase 1)
- MOCOS (molybdenum cofactor sulfurase)
- MRPS23 (mitochondrial ribosomal protein S23)
- MRPS35 (mitochondrial ribosomal protein S35)
- MTCL1 (microtubule crosslinking factor 1)
- MYC (MYC proto-oncogene, bHLH transcription factor)
- MYO1C (myosin IC)
- MYOF (myoferlin)
- NASP (nuclear autoantigenic sperm protein)
- NCAPD3 (non-SMC condensin II complex subunit D3)
- NCKAP1 (NCK associated protein 1)
- NFAT5 (nuclear factor of activated T cells 5)
- NFATC2IP (nuclear factor of activated T cells 2 interacting protein)
- NOMO1 (NODAL modulator 1)
- NR6A1 (nuclear receptor subfamily 6 group A member 1)
- NUCKS1 (nuclear casein kinase and cyclin dependent kinase substrate 1)
- NUP210 (nucleoporin 210)
- OAZ1 (ornithine decarboxylase antizyme 1)
- PANK3 (pantothenate kinase 3)
- PEX13 (peroxisomal biogenesis factor 13)
- PHF1 (PHD finger protein 1)
- PHLDA1 (pleckstrin homology like domain family A member 1)
- PLK2 (polo like kinase 2)
- PMPCA (peptidase, mitochondrial processing subunit alpha)
- POLR2C (RNA polymerase II subunit C)
- PPP1CC (protein phosphatase 1 catalytic subunit gamma)
- PRKAG2 (protein kinase AMP-activated non-catalytic subunit gamma 2)
- PRPF8 (pre-mRNA processing factor 8)
- PTEN (phosphatase and tensin homolog)
- PURA (purine rich element binding protein A)
- RANBP2 (RAN binding protein 2)
- RANBP9 (RAN binding protein 9)
- RARS1 (arginyl-tRNA synthetase 1)
- RCHY1 (ring finger and CHY zinc finger domain containing 1)
- RIOK3 (RIO kinase 3)
- RNF169 (ring finger protein 169)
- RORB (RAR related orphan receptor B)
- RPRD2 (regulation of nuclear pre-mRNA domain containing 2)
- RPS6KA3 (ribosomal protein S6 kinase A3)
- RPS6KB1 (ribosomal protein S6 kinase B1)
- SCAMP2 (secretory carrier membrane protein 2)
- SCD (stearoyl-CoA desaturase)
- SDAD1 (SDA1 domain containing 1)
- SLC35E1 (solute carrier family 35 member E1)
- SLC38A2 (solute carrier family 38 member 2)
- SMARCC2 (SWI/SNF related BAF chromatin remodeling complex subunit C2)
- SMURF2 (SMAD specific E3 ubiquitin protein ligase 2)
- SNX27 (sorting nexin 27)
- SSR3 (signal sequence receptor subunit 3)
- TALDO1 (transaldolase 1)
- THBS1 (thrombospondin 1)
- TLE5 (TLE family member 5, transcriptional modulator)
- TRPM7 (transient receptor potential cation channel subfamily M member 7)
- TSC22D2 (TSC22 domain family member 2)
- TUBA1B (tubulin alpha 1b)
- TUBB4B (tubulin beta 4B class IVb)
- UBN2 (ubinuclein 2)
- UBR4 (ubiquitin protein ligase E3 component n-recognin 4)
- URI1 (URI1 prefoldin like chaperone)
- VAT1 (vesicle amine transport 1)
- VIRMA (vir like m6A methyltransferase associated)
- WDR26 (WD repeat domain 26)
- YWHAE (tyrosine 3-monooxygenase/tryptophan 5-monooxygenase activation protein epsilon)
- ZBED6 (zinc finger BED-type containing 6)
- ZFAND3 (zinc finger AN1-type containing 3)
- ZFP36L2 (ZFP36 like 2 zinc finger CCCH-type)
- ZNF138 (zinc finger protein 138)
- ZNF267 (zinc finger protein 267)
- ZNF440 (zinc finger protein 440)
- ZNF844 (zinc finger protein 844)

Targets supported by HITS-CLIP, Western Blot (2):
- MAPK1 (mitogen-activated protein kinase 1)
- MAPK3 (mitogen-activated protein kinase 3)

Targets supported by HITS-CLIP, qCLASH (141):
SUPV3L1 AIMP2 SHCBP1 SRP72 SMARCA1 EML4 JMJD4 CCND1 SEC62 CRYBG3 SMU1 BICC1 DLD KL TP53BP2 VIM RASAL2 ENSG00000285589 JAZF1 EIF3L GTF2I XYLB ANKRD17 TRIM44 PHF2
CDC27 RTF2 MRPL58 TPR PRKCA ATP5PB ALG13 USP15 BRAF OGFOD1 ATP6V0C RPS18 IQCJ-SCHIP1 MAP3K5 CDCA7 ARHGEF12 BCL2L11 NPTN RABIF MYL6 MRC2 EGFR NOMO2 NTM SLC35F5
ARFGEF3 SIK3 DYSF MED6 CIP2A FLNB FBXL14 TM4SF1 ADAMTS5 PDGFC USP40 NAA35 DAPK1 RPL14 PARD3 MORC4 MED28 BHLHE40 ATPAF1 PKD2 SMG1 GIT2 DBR1 CARNMT1 TMEM178B
ANKHD1 UBE2H ARFGEF1 SARNP PRC1 PRKCI SNX33 DNAAF9 VHL PDIA3 KIF13B GPC6 CREBL2 DUSP6 GAB2 LONRF1 ACTN1 IQGAP1 JPT2 NKAP NPC2 CA12 PDGFA SPAG9 MYBL1
ENSG00000284946 CAMK2G LRP1 POLA1 CNKSR3 MTBP COA7 GTF2A1 SELENOS BLOC1S2 TARS1 DHX15 CCDC25 MAN2A1 WDFY1 POLR3D CMSS1 ERO1B NOMO3 PALM2AKAP2 GBE1 AP4B1 FOXD1 CAMTA1 TBC1D4
PLA2G12A SEPTIN11 CTNND2 TSPAN5 MYO5A FN1 ARL4C UBR5 STK24 KCNQ5 BACH1 CIT MKI67 BLOC1S4 CARMIL1 XPO7

Targets supported by Luciferase Reporter Assay (2):
CDX2, POU5F1

Targets supported by Luciferase Reporter Assay, PAR-CLIP (1):
HSPA5

Targets supported by Luciferase Reporter Assay, Western Blot, qPCR (1):
XIAP

Targets supported by Microarrays (65):
- SSB (small RNA binding exonuclease protection factor La)
- PHOX2A (paired like homeobox 2A)
- ANP32D (acidic nuclear phosphoprotein 32 family member D)
- DCST1 (DC-STAMP domain containing 1)
- TMEM45A (transmembrane protein 45A)
- TAAR6 (trace amine associated receptor 6)
- RASSF6 (Ras association domain family member 6)
- OTX2 (orthodenticle homeobox 2)
- NMRK2 (nicotinamide riboside kinase 2)
- HSD17B3 (hydroxysteroid 17-beta dehydrogenase 3)
- NOL4 (nucleolar protein 4)
- LRRC17 (leucine rich repeat containing 17)
- GPR137B (G protein-coupled receptor 137B)
- TSHR (thyroid stimulating hormone receptor)
- PLPBP (pyridoxal phosphate binding protein)
- WNT3A (Wnt family member 3A)
- PUDP (pseudouridine 5'-phosphatase)
- DSCR8 (Down syndrome critical region 8)
- EXOSC3 (exosome component 3)
- RTEL1 (regulator of telomere elongation helicase 1)
- RAB27A (RAB27A, member RAS oncogene family)
- LCE1F (late cornified envelope 1F)
- GCNT1 (glucosaminyl (N-acetyl) transferase 1)
- SLCO2A1 (solute carrier organic anion transporter family member 2A1)
- ANKRD1 (ankyrin repeat domain 1)
- PRR4 (proline rich 4)
- BPGM (bisphosphoglycerate mutase)
- NKX3-2 (NK3 homeobox 2)
- SH3BGRL (SH3 domain binding glutamate rich protein like)
- TCF21 (transcription factor 21)
- ROPN1L (rhophilin associated tail protein 1 like)
- GADD45G (growth arrest and DNA damage inducible gamma)
- SIX6 (SIX homeobox 6)
- LFNG (LFNG O-fucosylpeptide 3-beta-N-acetylglucosaminyltransferase)
- ATF7IP2 (activating transcription factor 7 interacting protein 2)
- FAM47B (family with sequence similarity 47 member B)
- PCDHB8 (protocadherin beta 8)
- EYA4 (EYA transcriptional coactivator and phosphatase 4)
- ATG10 (autophagy related 10)
- CHRFAM7A (CHRNA7 (exons 5-10) and FAM7A (exons A-E) fusion)
- GPR83 (G protein-coupled receptor 83)
- TMPRSS11A (transmembrane serine protease 11A)
- WNT2 (Wnt family member 2)
- TBX4 (T-box transcription factor 4)
- FSIP1 (fibrous sheath interacting protein 1)
- DRC9 (dynein regulatory complex subunit 9)
- KLRC4 (killer cell lectin like receptor C4)
- ACOT12 (acyl-CoA thioesterase 12)
- C1QTNF9 (C1q and TNF related 9)
- TNFRSF6B (TNF receptor superfamily member 6b)
- AP1AR (adaptor related protein complex 1 associated regulatory protein)
- GSTM2 (glutathione S-transferase mu 2)
- OFCC1 (orofacial cleft 1 candidate 1 (pseudogene))
- C8A (complement C8 alpha chain)
- DLST (dihydrolipoamide S-succinyltransferase)
- UGT3A1 (UDP glycosyltransferase family 3 member A1)
- S100A1 (S100 calcium binding protein A1)
- FKBP7 (FKBP prolyl isomerase 7)
- ITM2C (integral membrane protein 2C)
- AMMECR1 (AMMECR nuclear protein 1)
- CST5 (cystatin D)
- HACD3 (3-hydroxyacyl-CoA dehydratase 3)
- TTC8 (tetratricopeptide repeat domain 8)
- CFI (complement factor I)
- WNT16 (Wnt family member 16)

Targets supported by Microarrays, PAR-CLIP (8):
- CBX7 (chromobox 7)
- FKBP10 (FKBP prolyl isomerase 10)
- PCLAF (PCNA clamp associated factor)
- PLCL2 (phospholipase C like 2)
- TMEM94 (transmembrane protein 94)
- TNFAIP8 (TNF alpha induced protein 8)
- ZNF561 (zinc finger protein 561)
- ZNF83 (zinc finger protein 83)

Targets supported by PAR-CLIP (616):
NT5C3B, ZNF124, TBL1Y, SCN1B, GPAA1, RNF123, URGCP, COLEC12, STEAP3, UBN1, ARHGAP23, MAP7D2, CSNK1G2, BAHD1, TMEM41A, DCAF12, MSRB3, ADGRE2, ZNF627, KCNQ2, MEX3C, UBE2D3, NUDT19, GPS2, CREBZF,
RPL28, RNF38, MRPS28, PLEK, RAP1GAP, TFPI, ZNF586, ZNF850, ZNF518A, ATXN7-1, IRF8, VPS4A, RBM19, C2orf69, KRT80, REEP2, ELOC, CTSC, UBE2G2, AP1B1, CHSY1, LIG1, UBXN6, CAPN14, TENT5A,
ZNF525, MARS1, EIF2S2, NEK2, TCF23, RDX, CDCA2, TYK2, PACSIN3, ZSCAN2, ZNF417, ARHGEF16, SYS1, ZNF394, SQSTM1, ZNF585A, TNK2, PTGDS, LRRC8C, CEMIP2, RAPGEF2, ANKRD13B, BMF, MARVELD1, ZC3HAV1,
ARRB1, IRF2BP2, GNB1, TMEM9, DAZAP2, JMY, CYFIP1, SLC2A1, TRIM56, CRLF1, ATF3, NCKIPSD, CT45A6, ZSCAN22, F2R, SLC35E2B, NDUFA12, ORAI1, POM121, NDRG1, PXMP2, ZNF451, GCLC, RPS24, MYEOV,
TMEM184C, ZSCAN16, FAM81B, IPO4, ZNF692, SEMA4B, PABPC4L, N4BP2L1, MRPS33, LYN, PTPN3, TMEM63B, NFIL3, HMGB3, FPGS, SLC1A3, MBNL3, VPS18, GJB2, MRPL34, ZNF232, SYT12, NKD1, CHPF2, EMC10,
EXOC7, G6PD, DNAJB9, MAPKAPK3, MCOLN2, ARL4D, DNAJC9, NOL6, LAMTOR3, ZNF33A, ZNF346, HLA-B, VDR, PLPP3, FGF10, ZNF550, RSRC2, CBX8, CBFA2T2, UNC119B, TBC1D9B, ZWINT, SCMH1, PSMB5, DEPDC1,
SART3, ZNF3, CEP85L, CNPY2, NAT16, TMEM179B, AGK, SQLE, RING1, CLK4, LPIN1, CLDN7, CNOT10, CT45A9, ZBTB6, MARVELD3, GBP4, NUP50, BCDIN3D, PRCP, ACP1, STMP1, RNF220, PITX1, ZBTB34,
BAAT, PLEKHO1, DERL2, GINS3, GSTK1, KHDRBS1, ZNF862, BCL7A, BCL11A, CDK4, TARS2, RECQL, DRAM1, FEN1, DNASE2, CYP26A1, FBN3, MAFK, EIF2AK2, TBC1D10B, SRP19, N4BP2L2, DVL1, ALDH1A3, ADAM32,
RNF111, RPF1, ZNF197, KRT81, PCTP, TOR1AIP1, TMEM186, OXSM, MCM2, NDUFB5, RPRD1B, TIMM23, CNOT4, RPL27A, CHORDC1, SOX13, TSC22D4, CGGBP1, MFAP3, PKM, OSBP, ZMYM3, NEK8, AQP3, MUC1,
PTK7, MST1R, REST, NLE1, NFIA, CDK16, TMEM123, GGA1, PPP1R26, ACTG1, SLAMF7, KLHL28, CCDC51, TTC5, SDHAF3, BAD, CHST7, RFC3, PIK3C2A, DDX59, TUFT1, CACNA2D4, ABCF1, MORN3, TRIM14,
EXD3, ZNF44, SLC41A1, HNRNPH1, SPTSSA, ZNF678, ZNF224, ARID3B, GOLGA2, ZNF20, CLDN12, RCN2, ZKSCAN2, ABCB10, PRPF31, ADCK2, SRPRB, CD48, ZFP62, AP5B1, COPS5, SBK1, HS3ST3A1, ACOT9, CCNK,
GOLGA3, FRMPD2, ZNF439, TMEM208, SORD, HSPA14, TUBB6, TRIR, DKC1, ENSA, TRAF5, ASIC1, RUNDC1, S1PR1, FAM234B, BTN2A1, TOR1AIP2, NUCLEOLIN, GJA1, SLC4A2, AOC3, CSNK2A2, RAB3D, XPC, FADS1,
CSF2RB, PEX5, PVR, TGFBR3, RMND1, POLR2A, NUDT16, SKIC2, ZSWIM8, RNF157, TIPE1, ITFG2, NOP9, CNOT12, HOXB4, ACTMAP, SDR42E1, MBD1, MIF4GD, CT45A1, TMEM9B, CHURC1, CXCL1, SIK1, TUBA1C,
MCCC2, TRIM4, RNF6, EEF1D, ZBTB40, HLA-C, MED24, POLR3F, PRSS12, RNF34, ATXN3, PRDX4, MAGEA4, PRKAR1B, POLR1F, CNPPD1, LRRC20, MYO19, ASAH2B, PES1, ACVR1, ALG11, CKAP4, APOL6, ERVK3-1,
ESCO2, CEP152, SEMA3F, GSE1, ZCCHC2, AQR, LIN28B, PLEKHJ1, GLIPR2, ING5, ZNF217, SLC45A2, VTI1A, HSP90AA1, RPL38, FKBP11, CYB5R3, PLOD3, COPS3, AKAP8, ZNF98, MRPL51, QARS1, CDC40, HUS1,
OAT, EXOSC7, DPM1, ITGA3, ZNF93, MRTFA, NUBP2, RAB11FIP5, PRRC2A, TBL2, RIPK4, ZNF726, RNF40, LLGL2, ZFTRAF1, HAUS5, CCDC127, KANSL1, SEMA3A, H3-3B, NUAK2, CDKN1B, TMEM68, ATG5, STAG2,
PIGH, APIP, LRRC59, RRP7A, CTSH, CIZ1, MRPL32, C1orf174, GDAP1, VCF1, SURF6, ABLIM3, POLR1D, CEP57, ZNF227, PLEKHA8, FAM111B, TGS1, ZNF559, ZMYM1, BBOF1, ZNF597, RPSA, TRMT1, ASRGL1,
ZNF90, GLE1, UBALD2, SELENOI, PAX5, IL6R, OR13C8, KBTBD4, RASSF8, FTH1, RAB11A, SLC16A5, LDOC1, TMEM107, GPRIN3, SYBU, DNASE1, ZNF717, CLN8, STOML2, SERPINB5, ANXA1, IKBIP, HAUS3, NAA40,
DAPP1, F11R, KIF4A, ANKRD13A, PSMA5, PCED1A, FIGN, MRPS21, ZNF28, PLOD1, AAR2, CNTLN, ZNF529, HNRNPU, CARD8, ILRUN, METTL13, MZT2B, NPLOC4, SLC10A4, AZIN1, SLC41A2, CKS1B, PLEKHG6, TNFAIP1,
CCDC93, CLK2, RARS2, ZNF544, DSN1, SDC1, GABRG1, CCDC14, CASP8AP2, CCN1, CHAF1A, MECP2, KDELR2, CNNM2, NIPAL2, TMEM216, ITGB1, ZXDB, ZMAT3, SIMC1, OLFML2A, CT45A7, CYCS, S1PR2, MRFAP1L1,
LGMN, SACK1A, PARN, TOR3A, PHF8, TIGAR, TMC5, FBXL3, SLC39A14, SGTA, FBXW5, TPD52L1, ZFP36L1, VMO1, IL1B, IMPDH2, STX6, RND1, SHANK3, TNFRSF21, PSMA1, ADAM15, MEAK7, RAB23, TXNDC5,
ASNSD1, RETREG2, RNF150, SAFB, TNIP2, OTUD4, EFHD2, FHL2, VPS37C, AKT3, SYMPK, MAGOHB, NAA20, TNRC6A, KMT2E, ZNF473, GTPBP3, BMP6, ANP32B, SF3B6, KCTD2, TBC1D5, TONSL, TAF7, DEF8,
GRPEL1, MUL1, SERTAD2, WDR82, PHB2, CHPF, RANBP1, PARP1, WDR77, MYH9, TMEM254, B4GALT1, MAP3K20, TNFRSF13B, KRABD5, METTL3, AP5S1, RPL35A, SUGP1, SHC1, ZNF814, NONO, INTS13, SNX3, PLPP5,
AUNIP, RIMS4, NKX6-1, JPT1, KIAA0930, KRT7, PDIA4, PLEKHB2, LPCAT1, RNASEH2A, UHRF1, ZNF551, ZDHHC3, IFNAR2, NFKB1, SCRIB, NOC2L, ZNF687, TMBIM6, PLD2, ZNF350, VARS2, OAS3, AP2A2, NUDCD2,
S100A13, SLC7A6OS, ZNFX1, TCF20, NCAPG, CAMK4, HSPA1B, ZNF91, XAB2, NAALADL2, ZNF675, LY9, STK25, ANKS1A, GTF2F1, IRF1

Targets supported by PAR-CLIP, qCLASH (11):
- TGM2 (transglutaminase 2)
- TFB2M (transcription factor B2, mitochondrial)
- MRI1 (methylthioribose-1-phosphate isomerase 1)
- ACIN1 (apoptotic chromatin condensation inducer 1)
- SRGN (serglycin)
- LEO1 (LEO1 component of Paf1/RNA polymerase II complex)
- TNRC18 (trinucleotide repeat containing 18)
- ATP5MC3 (ATP synthase membrane subunit c locus 3)
- UPF1 (UPF1 RNA helicase and ATPase)
- SCAF4 (SR-related CTD associated factor 4)
- MTAP (methylthioadenosine phosphorylase)

Targets supported by Western Blot, qPCR (2):
GPR78, TCL1A

Targets supported by qCLASH (97):
- CISD2 (CDGSH iron sulfur domain 2)
- MT-ND4 (mitochondrially encoded NADH dehydrogenase 4)
- ALMS1 (ALMS1 centrosome and basal body associated protein)
- MT-CO3 (mitochondrially encoded cytochrome c oxidase III)
- POMT1 (protein O-mannosyltransferase 1)
- SFSWAP (splicing factor SWAP)
- PSPC1 (paraspeckle component 1)
- FHIP2B (FHF complex subunit HOOK interacting protein 2B)
- EEF2 (eukaryotic translation elongation factor 2)
- CHCHD10 (coiled-coil-helix-coiled-coil-helix domain containing 10)
- DPM2 (dolichyl-phosphate mannosyltransferase subunit 2, regulatory)
- SMPDL3B (sphingomyelin phosphodiesterase acid like 3B)
- IGDCC4 (immunoglobulin superfamily DCC subclass member 4)
- ACTR5 (actin related protein 5)
- MAP1S (microtubule associated protein 1S)
- ZNG1B (Zn regulated GTPase metalloprotein activator 1B)
- TMED5 (transmembrane p24 trafficking protein 5)
- AAGAB (alpha and gamma adaptin binding protein)
- U2AF2 (U2 small nuclear RNA auxiliary factor 2)
- WDR48 (WD repeat domain 48)
- KLHL26 (kelch like family member 26)
- EBPL (EBP like)
- EIF4EBP1 (eukaryotic translation initiation factor 4E binding protein 1)
- CAPN2 (calpain 2)
- DCAF13 (DDB1 and CUL4 associated factor 13)
- ARHGAP10 (Rho GTPase activating protein 10)
- LEMD2 (LEM domain nuclear envelope protein 2)
- CLDN3 (claudin 3)
- MT-ND1 (mitochondrially encoded NADH dehydrogenase 1)
- EIF3CL (eukaryotic translation initiation factor 3 subunit C like)
- MT-ATP6 (mitochondrially encoded ATP synthase 6)
- NDUFA11 (NADH:ubiquinone oxidoreductase subunit A11)
- RPS27 (ribosomal protein S27)
- ITPK1 (inositol-tetrakisphosphate 1-kinase)
- CIB1 (calcium and integrin binding 1)
- POLR2E (RNA polymerase II, I and III subunit E)
- ATG4B (autophagy related 4B cysteine peptidase)
- AP1M1 (adaptor related protein complex 1 subunit mu 1)
- PTPN11 (protein tyrosine phosphatase non-receptor type 11)
- IGFBP3 (insulin like growth factor binding protein 3)
- ENSG00000273269
- PLCG2 (phospholipase C gamma 2)
- HIC1 (HIC ZBTB transcriptional repressor 1)
- TMSB4X (thymosin beta 4 X-linked)
- ATP5F1E (ATP synthase F1 subunit epsilon)
- ABHD3 (abhydrolase domain containing 3, phospholipase)
- MT-CO1 (mitochondrially encoded cytochrome c oxidase I)
- SP100 (SP100 nuclear body protein)
- EXOSC10 (exosome component 10)
- LRRK1 (leucine rich repeat kinase 1)
- SF3B2 (splicing factor 3b subunit 2)
- MTOR (mechanistic target of rapamycin kinase)
- AREG (amphiregulin)
- TOLLIP (toll interacting protein)
- TTC39A (tetratricopeptide repeat domain 39A)
- SSH1 (slingshot protein phosphatase 1)
- PSMG1 (proteasome assembly chaperone 1)
- KDELR1 (KDEL endoplasmic reticulum protein retention receptor 1)
- GNAI2 (G protein subunit alpha i2)
- TMEM183A (transmembrane protein 183A)
- PPA2 (inorganic pyrophosphatase 2)
- TERF1 (telomeric repeat binding factor 1)
- ENSG00000283809
- AQP1 (aquaporin 1 (Colton blood group))
- LSM4 (LSM4 homolog, U6 small nuclear RNA and mRNA degradation associated)
- PRKAB2 (protein kinase AMP-activated non-catalytic subunit beta 2)
- ASB13 (ankyrin repeat and SOCS box containing 13)
- TBCD (tubulin folding cofactor D)
- ID1 (inhibitor of DNA binding 1)
- HNF1B (HNF1 homeobox B)
- TIGD1 (tigger transposable element derived 1)
- MPDU1 (mannose-P-dolichol utilization defect 1)
- ZNF746 (zinc finger protein 746)
- MT-ATP8 (mitochondrially encoded ATP synthase 8)
- MT-CO2 (mitochondrially encoded cytochrome c oxidase II)
- NR1D1 (nuclear receptor subfamily 1 group D member 1)
- MTMR14 (myotubularin related protein 14)
- ATAD5 (ATPase family AAA domain containing 5)
- PSMD13 (proteasome 26S subunit, non-ATPase 13)
- AP1G2 (adaptor related protein complex 1 subunit gamma 2)
- UTP3 (UTP3 small subunit processome component)
- ACAT2 (acetyl-CoA acetyltransferase 2)
- TCOF1 (treacle ribosome biogenesis factor 1)
- EIF3K (eukaryotic translation initiation factor 3 subunit K)
- ECT2 (epithelial cell transforming 2)
- DACH1 (dachshund family transcription factor 1)
- MT-ND4L (mitochondrially encoded NADH 4L dehydrogenase)
- SLC37A2 (solute carrier family 37 member 2)
- MT-ND5 (mitochondrially encoded NADH dehydrogenase 5)
- IPO9 (importin 9)
- FTL (ferritin light chain)
- TMEM161B (transmembrane protein 161B)
- SUMO2 (small ubiquitin like modifier 2)
- SEPTIN10 (septin 10)
- SRP68 (signal recognition particle 68)
- PGAM1 (phosphoglycerate mutase 1)
- RPS8 (ribosomal protein S8)
